Organism: Homo sapiens
Source: Harmonizome dataset HuGE Navigator Gene-Phenotype Associations
Set type: phenotype
Association: gene-phenotype associations by automated GWAS curation
Measurement: genetic association by text-mining

Genes (87):
- ABCG2 (ATP binding cassette subfamily G member 2 (JR blood group))
- AICDA (activation induced cytidine deaminase)
- AKR1C3 (aldo-keto reductase family 1 member C3)
- ALDH1L1 (aldehyde dehydrogenase 1 family member L1)
- BAX (BCL2 associated X, apoptosis regulator)
- BCL10 (BCL10 immune signaling adaptor)
- BCL2 (BCL2 apoptosis regulator)
- BCL2A1 (BCL2 related protein A1)
- BCL2L1 (BCL2 like 1)
- BCL2L10 (BCL2 like 10)
- BCL2L11 (BCL2 like 11)
- BCL2L2 (BCL2 like 2)
- BCL6 (BCL6 transcription repressor)
- BCL7A (BAF chromatin remodeling complex subunit BCL7A)
- BCL7C (BAF chromatin remodeling complex subunit BCL7C)
- BMF (Bcl2 modifying factor)
- BRAF (B-Raf proto-oncogene, serine/threonine kinase)
- C1QA (complement C1q A chain)
- CAT (catalase)
- CBS (cystathionine beta-synthase)
- CCND1 (cyclin D1)
- CD79B (CD79b molecule)
- CTLA4 (cytotoxic T-lymphocyte associated protein 4)
- CXCL13 (C-X-C motif chemokine ligand 13)
- CXCR5 (C-X-C motif chemokine receptor 5)
- CYP17A1 (cytochrome P450 family 17 subfamily A member 1)
- ERCC2 (ERCC excision repair 2, TFIIH core complex helicase subunit)
- EZH2 (enhancer of zeste 2 polycomb repressive complex 2 subunit)
- FCGR2A (Fc gamma receptor IIa)
- FCGR3A (Fc gamma receptor IIIa)
- FN1 (fibronectin 1)
- FPGS (folylpolyglutamate synthase)
- GPX1 (glutathione peroxidase 1)
- GSTM1 (glutathione S-transferase mu 1)
- GSTT1 (glutathione S-transferase theta 1)
- H2AX (H2A.X variant histone)
- HLA-A (major histocompatibility complex, class I, A)
- HLA-B (major histocompatibility complex, class I, B)
- HLA-C (major histocompatibility complex, class I, C)
- HLA-DQB1 (major histocompatibility complex, class II, DQ beta 1)
- HLA-DRB1 (major histocompatibility complex, class II, DR beta 1)
- IFNG (interferon gamma)
- IL10 (interleukin 10)
- IL10RA (interleukin 10 receptor subunit alpha)
- IL12A (interleukin 12A)
- IL1A (interleukin 1 alpha)
- IL1B (interleukin 1 beta)
- IL1RN (interleukin 1 receptor antagonist)
- LMO2 (LIM domain only 2)
- LTA (lymphotoxin alpha)
- MDM2 (MDM2 proto-oncogene)
- MPO (myeloperoxidase)
- MTHFR (methylenetetrahydrofolate reductase)
- MTHFS (methenyltetrahydrofolate synthetase)
- MTR (5-methyltetrahydrofolate-homocysteine methyltransferase)
- MYC (MYC proto-oncogene, bHLH transcription factor)
- MYD88 (MYD88 innate immune signal transduction adaptor)
- NCF4 (neutrophil cytosolic factor 4)
- NOS2 (nitric oxide synthase 2)
- NOTCH2 (notch receptor 2)
- NPAS2 (neuronal PAS domain protein 2)
- PIM1 (Pim-1 proto-oncogene, serine/threonine kinase)
- PTGES (prostaglandin E synthase)
- PTGS2 (prostaglandin-endoperoxide synthase 2)
- PTP4A1 (protein tyrosine phosphatase 4A1)
- PTPN1 (protein tyrosine phosphatase non-receptor type 1)
- RIPK1 (receptor interacting serine/threonine kinase 1)
- RIPK2 (receptor interacting serine/threonine kinase 2)
- SHMT1 (serine hydroxymethyltransferase 1)
- SLC19A1 (solute carrier family 19 member 1)
- SOCS1 (suppressor of cytokine signaling 1)
- SOD2 (superoxide dismutase 2)
- STAT1 (signal transducer and activator of transcription 1)
- STAT3 (signal transducer and activator of transcription 3)
- STAT5A (signal transducer and activator of transcription 5A)
- STAT6 (signal transducer and activator of transcription 6)
- TCN1 (transcobalamin 1)
- TGFB1 (transforming growth factor beta 1)
- TLR2 (toll like receptor 2)
- TLR9 (toll like receptor 9)
- TNF (tumor necrosis factor)
- TNFSF13B (TNF superfamily member 13b)
- TOP2A (DNA topoisomerase II alpha)
- TP53 (tumor protein p53)
- TP53I3 (tumor protein p53 inducible protein 3)
- TYMS (thymidylate synthetase)
- XRCC1 (X-ray repair cross complementing 1)

Gene set: Lymphoma, B-Cell
